GO term: mitotic cell cycle
Species: Rattus norvegicus
Database: Gene Ontology annotations
Description: Progression through the phases of the mitotic cell cycle, the most common eukaryotic cell cycle, which canonically comprises four successive phases called G1, S, G2, and M and includes replication of the genome and the subsequent segregation of chromosomes into daughter cells. In some variant cell cycles nuclear replication or nuclear division may not be followed by cell division, or G1 and G2 phases may be absent.
Identifier: GO:0000278
Parent terms: is a cell cycle
Child terms with annotated genes: endomitotic cell cycle (2); cell cycle comprising mitosis without cytokinesis (2); mitotic cell cycle process (472)
Aspect: biological process
Further genes annotated only to more specific terms: 431
Evidence codes: IBA biological aspect of ancestor; IEA electronic annotation; IMP mutant phenotype; ISO sequence orthology; ISS sequence or structural similarity

Genes annotated directly (14):
- Wapl (WAPL cohesin release factor): acts upstream of or within, ISO | involved in, IEA
- Cenpe (centromere protein E): involved in, IBA; IEA; ISO
- Kif18b (kinesin family member 18B): involved in, ISS; IEA; ISO
- Cenpw (centromere protein W): involved in, IEA; ISS; IBA; ISO
- Cul3 (cullin 3): acts upstream of or within, ISO | involved in, IEA
- Cenpf (centromere protein F): involved in, IBA; IEA; ISO
- Cltc (clathrin heavy chain): involved in, IMP PMID:15858577; IBA; ISO
- Cenpwl1 (centromere protein W like 1): involved in, IEA; IBA
- Cenpt (centromere protein T): involved in, ISS; IBA; ISO
- Ppp2r2d (protein phosphatase 2, regulatory subunit B, delta): involved in, ISS
- Jtb (jumping translocation breakpoint): involved in, ISS; IEA; ISO
- Ska1 (spindle and kinetochore associated complex subunit 1): involved in, ISS; IBA; IEA; ISO
- Nek9 (NIMA-related kinase 9): involved in, IBA; IEA; ISO
- Ensa (endosulfine alpha): involved in, ISS

Genes annotated directly: involved in, IEA; ISO (11):
- Tbcd (tubulin folding cofactor D)
- Fbxl7 (F-box and leucine-rich repeat protein 7)
- Xrcc2 (X-ray repair cross complementing 2)
- Cdc23 (cell division cycle 23)
- Cep250 (centrosomal protein 250)
- Dis3l2 (DIS3-like 3'-5' exoribonuclease 2)
- Cenpc (centromere protein C)
- Gem (GTP binding protein overexpressed in skeletal muscle)
- Abraxas2 (abraxas 2, BRISC complex subunit)
- Nrde2 (NRDE-2, necessary for RNA interference, domain containing)
- Bap1 (BRCA1 associated deubiquitinase 1)

Genes annotated directly: involved in, IBA (36):
Tubg1, Wdhd1, Tubb3, Cdt1, Ska2, Tuba8, Ska3, Tubgcp3, Tubb1, Atr, Tubgcp6, Ptpn6, Ppp2ca, Tube1, Tuba1c, Mcph1, Tubb4b, Haspin, Tuba1a-ps1, Ska2l1, Tuba1b, Ppp2cb, Tuba1a, Tubgcp5, Tubd1,
Ppp2cal1, Tubb5, Tuba3b, Tubb2b, Tuba4a, Tubg2, Tubb2a, Tubgcp4, Tuba3a, Tubb6, Tubb4a

Genes annotated directly: involved in, ISO (10):
Ccno, Cit, Phf13, Nudt15, Prdm5, Ednra, LOC120093070, LOC120093163, Nek4, Setdb2

Genes annotated directly: acts upstream of or within, ISO (16):
Aurka, Azi2, Chfr, Espl1, Lipa, Ndp, Plk2, Rgs14, Rnf2, Rps6, Sycp3, Tada2a, Tada3, Ttyh1, Uba3, Zfp830

Genes annotated directly: involved in, IEA (11):
Kif15, Kif18a, Mis12, Ncapd2, Nek2, Snx18, Snx33, Usp16, Wee1, Wee2, Zw10

Genes annotated directly: involved in, ISS; ISO (6):
- Plk1 (polo-like kinase 1)
- Ppp1r12a (protein phosphatase 1, regulatory subunit 12A)
- Ik (IK cytokine)
- Firrm (FIGNL1 interacting regulator of recombination and mitosis)
- Recql5 (RecQ like helicase 5)
- Arpp19 (cAMP-regulated phosphoprotein 19)

Shown not to apply (1):
- Ofd1 (Ofd1 centriole and centriolar satellite protein): involved in, ISO
